microRNA set: Myocardial Infarction
Species: Homo sapiens
Database: miEAA, miRWalk Diseases mature

microRNAs (3):
hsa-miR-1-3p, hsa-miR-424-5p, hsa-miR-92a-3p
